# negative regulation of calcineurin-NFAT signaling cascade (GO:0070885)

Organism: Mus musculus
Source: miEAA, GO Annotations indirect mature

microRNAs (43):
- mmu-miR-1192
- mmu-miR-122-5p
- mmu-miR-124-3p
- mmu-miR-149-5p
- mmu-miR-155-5p
- mmu-miR-15a-5p
- mmu-miR-188-5p
- mmu-miR-205-5p
- mmu-miR-223-3p
- mmu-miR-26a-5p
- mmu-miR-290a-5p
- mmu-miR-292a-5p
- mmu-miR-297a-5p
- mmu-miR-298-5p
- mmu-miR-301b-3p
- mmu-miR-3071-5p
- mmu-miR-3074-2-3p
- mmu-miR-3087-3p
- mmu-miR-30e-5p
- mmu-miR-3110-5p
- mmu-miR-329-3p
- mmu-miR-338-3p
- mmu-miR-340-5p
- mmu-miR-344-3p
- mmu-miR-362-3p
- mmu-miR-370-3p
- mmu-miR-425-5p
- mmu-miR-466f-3p
- mmu-miR-466l-3p
- mmu-miR-466m-3p
- mmu-miR-466o-3p
- mmu-miR-466q
- mmu-miR-467f
- mmu-miR-495-3p
- mmu-miR-5125
- mmu-miR-541-5p
- mmu-miR-666-3p
- mmu-miR-669c-3p
- mmu-miR-669f-3p
- mmu-miR-709
- mmu-miR-758-3p
- mmu-miR-9-5p
- mmu-miR-99b-5p
